PMC5397677 F1
Homo sapiens, Enrichr library PFOCR Pathways 2023

Study: PMC5397677
Set type: genes read from a pathway figure of a published paper
Resource: https://pfocr.wikipathways.org/

Genes (20):
ATRX, BRAF, CDKN2A, EGFR, FGFR1, H3-3A, H3-3B, IDH1, KRAS, MET, MGMT, MYB, MYBL1, NF1, PDGFRA, PIK3CA, PTEN, RAF1, TERT, TP53
